Hepatic Cirrhosis_Hepatic Tissue_GSE1843
Homo sapiens, Harmonizome dataset GEO Signatures of Differentially Expressed Genes for Diseases

Study: GSE1843
Link: http://www.ncbi.nlm.nih.gov/geo/query/acc.cgi?acc=GSE1843
Set type: disease perturbation
Association: gene-disease associations by differential expression of gene following disease perturbation
Measurement: gene expression by microarray

Increased expression (300):
BTF3, YIPF5, RPS5, TOMM7, SRSF1, NEDD8, UQCRHL, PGAM1, PSMA4, LSM5, FYRD1, CREBZF, SNX3, NANS, OLA1, RPL31, PHB1, CDK4, PSMC4, DNAJC15, FKBP3, ABLIM3, NPRL2, AK1, EXOSC5,
PSMB5, PMEPA1, SSR1, RPS4Y1, SCFD1, PSMB4, RPS27A, MRPL55, IFT20, EPB41L5, RAB2A, NME2, HMGN1, RPP25, RPLP0, RPL6, APRT, PDLIM2, RPL15, MRPL32, GAPDH, LSAMP, RPL7A, MT-ND3, LIN37,
VDAC2, PSMA2, PDCD5, PCBP2, PLIN3, ATP5F1D, CCDC17, PRDX2, STOML2, ARL2BP, FAM120A, PSMD8, SRM, KANK1, DYNLRB1, PTS, RPL5, EIF2S2, AIFM1, EIF1AY, UFM1, TXNRD1, AATF, PAWR, GLO1,
TFAM, HIKESHI, LANCL1, RPL19, ITGB1, RPS10, RPL28, DDX41, SEC61G, IRAK1, ARPC5, TAF10, SFXN1, TMEM147, GPR37, GASK1B, RPS9, NDUFC2, EPS8L2, SSR2, CYC1, PHTF1, PHB2, AP3S1, SEC13,
SRC, DPY30, PSMA6, RPAP2, PSME2, PSMD5, SYT3, RHOQ, PIK3R2, UBXN4, NUDCD1, BST1, RAMP1, NEK7, EIF5A, PRDX3, CCT2, BCAT1, PIGT, PRSS23, ATXN10, PSMB6, MRPS9, CPSF3, PSMA5,
CCNG1, TOMM22, PSMB7, CEP19, WBP1, JPT2, CD99L2, OGT, PLA1A, SEC11A, RPL26, RPL38, EIF2S1, NME1, RPS21, RPL22, RIN1, SEC24D, RPS2, RPL24, UQCRFS1, VSTM4, FNTA, NACA, IFNGR2,
NR2C2AP, PPP4R3B, RPS8, ODC1, MRPL48, RPS14, SMARCD3, TSNAX, MRPS21, MRPL45, RPL35, SMPDL3A, TIMM22, SLC25A3, CDK5RAP3, DYNLT3, RPS16, RNPS1, GUK1, RAN, MSI2, PPP1CA, COA3, PAICS, OSTC,
LAMTOR5, RPS17, AAMP, ATP5MK, CAPRIN1, PRELID3B, UCHL3, KYAT1, UBLCP1, MRPL58, RAF1, MED25, SYAP1, SEM1, SLC7A6, PAIP1, MORF4L2, EMC4, MRPL20, CCNQ, STAMBP, OXCT1, BSG, APIP, NMT1,
RPL23, BUB3, TSLIG3A, HIGD2A, DDX42, B3GALT5, SSBP3, RDH13, SLC30A7, MNAT1, CACUL1, COPS5, NLN, RACK1, RANGAP1, RPL18, RPS15, GNG10, NUDT21, SLC7A1, MLX, EIF3F, NSA2, RPL10A, RPS6,
RPL8, ARL1, SNRPB, LRRC42, HDGF, FDX2, RPS26, COL4A5, NME7, SLC25A17, RPS20, SERPINE2, DSTN, H1-10, EMC6, HBP1, DCAKD, SSR4, POLR1C, TOMM6, MRPS27, RPS27L, EIF2D, AP3M1, NHP2,
MSL3, PSMG4, SEC61B, TELO2, NUP88, PSMD13, WNT4, RPS15A, RPL17, KARS1, CMPK1, LEPROTL1, CHPF, PSMD4, COX7A2, NTAN1, VCL, PPIL3, RNF34, PFDN1, COPE, GDI2, CTNNBL1, RPL12, RHBDD3,
NT5E, RPSA, MRTO4, IGFBP7, REPS1, XPO1, TXNDC17, PSMB1, CD247, SLC50A1, PMM1, GRSF1, CGNL1, UQCRC2, INA, MRPL18, EIF3H, MORF4L1, UNC119B, LSM7, RPL27A, CAPZA2, NFYB, LITAF, PUS1

Decreased expression (300):
TIE1, RGS3, TENT4A, PLK2, TSPAN14, RARB, REEP1, ADAMTS1, NXN, CAVIN2, DNAJC14, SFT2D1, NT5C3A, ETS1, LATS2, GNPTG, UFL1, FEM1C, DEPDC5, ZBTB39, MAK16, GLRA2, RABAC1, ZNF318, USP4,
DMWD, SORBS3, RASSF1, NCAPH2, EGR1, SH2D3C, UBQLN4, PPIG, RASGRP2, URGCP, XPO7, DDX17, PACS1, SEC63, RAPGEF5, PLA2G6, TNXB, DPF2, VPS26C, TSPAN7, ILKAP, VASH1, CD81, NOL6, CADPS2,
CTCF, SPTLC1, SLC17A5, COMMD9, SOCS3, FBXL19, EXOC6B, TBKBP1, GALK2, NOD1, STOM, ALPI, BNIP3L, CTNNA1, STK24, PRDM2, FYTTD1, NPR1, AP2A2, TMEM140, UBC, VTA1, ENG, PLPP7, MINDY1,
RAB11A, LIPE, SLC25A45, LAMP2, PGM1, MAD1L1, TRAPPC6B, JRK, B4GALT6, FBXW8, USP54, PSAP, TMEM128, TINAGL1, BLVRA, ARRDC4, TDRD7, ADIPOR1, ZBTB4, PIK3CA, POMGNT1, VEZF1, RABGAP1, ITM2C, SLC38A10,
PLEKHG5, ESAM, VPS9D1, GATA2, EML1, SLC39A8, XPOT, PPP2CB, LDB1, FHIP2B, TXNIP, ABCC1, SPATA7, TMED4, HYAL2, INPP5A, PIK3R4, RAB11B, SP140, NUMB, FAM43A, ELK3, TRAPPC4, SLC7A7, RBMS1,
DEGS1, VAMP3, DHRS3, SOX13, KIDINS220, PLPP6, SCAMP1, GNG11, CPSF2, SLC71A2, CPD, KTI12, EXOC2, INO80, PIP4P1, SLC9A8, MAEA, SLC37A1, TCHP, ARSA, PNLIP, CENPV, FBXW4, JUN, TSPAN12,
TAOK2, CDIPT, BTG2, GNB2, RRAS2, TM9SF2, SLC12A6, SMTN, HIP1, OCEL1, CDC42EP1, AFAP1L1, CDH5, LRRC58, MAN2A1, ITM2B, CDK13, SEMA6B, PLEKHF2, ERP44, CTBP1, PLD1, RAB3D, LYPLA2, PSKH1,
TBC1D14, GGT5, LY6E, ATRNL1, PPP1R2, OAZ2, SYNE1, EMID1, ITFG1, SLC31A2, SUMO1, CNR2, PTPRR, SLC35E4, PLEKHA3, LPCAT3, FLCN, ZFP36, GRID1, MYL12A, TRAPPC10, TACC1, FBXL3, GANAB, BMP2,
TM2D3, PEX13, CLTC, FITM2, GRINA, RAB1A, PMS2, UPF2, GADD45G, TUT7, PDE2A, FCHO2, KAT7, ARL15, GRN, UGCG, BCAM, MAP3K11, SURF1, ATP6V1A, CALML4, CDC42EP2, FBXO7, BTBD10, CD48,
POLE3, CDC42BPB, ST3GAL5, FBXO6, TMEM88, MANBA, ATOSB, TOM1L2, KAZN, TCEAL8, MAP2K7, PCM1, FLYWCH1, MTF1, SERPINB9, ERMP1, SDCBP, KIT, CYP4B1, ACKR5, DPAGT1, RAMP2, SLC4A2, MESD, ADCY6,
KLC3, RHOB, CEPT1, GATM, LIMA1, KDR, MCOLN1, JUNB, GSTP1, KANK3, PECAM1, SLC17A7, DGAT1, CCDC97, MTUS1, TRIP10, RBM18, ACIN1, USP32, FUNDC2, SNX33, TXNDC15, TNKS2, MGAT1, VEGFB,
ERCC2, RGL2, EGLN2, USP28, RADIL, TRAPPC8, ABI2, ASAH2, DNAJA3, ADAM17, CNRIP1, CAMKK1, GBF1, PTDSS1, TRAPPC9, CR1L, ZEB1, USP47, ELF2, KLHL22, NEURL4, PDCD7, ACSL5, FRA10AC1, BACE2
